Organism: Homo sapiens
Source: miEAA, NPInter mature

microRNAs (7):
- hsa-miR-154-3p
- hsa-miR-186-3p
- hsa-miR-300
- hsa-miR-371a-3p
- hsa-miR-381-3p
- hsa-miR-485-3p
- hsa-miR-539-3p

microRNA set: NONHSAG035395
